protein O-linked glycosylation via N-acetylgalactosamine
Sus scrofa, Gene Ontology annotations

A glycoprotein biosynthetic process starting with the covalent linkage of an N-acetyl-galactosamine via an alpha-glycosidic bond to the oxygen atom of a serine or threonine side chain in a protein, which can be further elongated with the sequential addition of sugar units resulting in the formation of a protein O-linked glycan.

Identifier: GO:0016266
Synonyms: core O-glycan biosynthetic process; O-glycan processing; protein O-linked glycosylation via N-acetyl-galactosamine
Parent terms: is a protein O-linked glycosylation
Aspect: biological process
Evidence codes: IBA biological aspect of ancestor; IEA electronic annotation

Genes annotated directly (2):
- POMGNT1 (protein O-linked mannose N-acetylglucosaminyltransferase 1 (beta 1,2-)): involved in, IBA
- XXYLT1 (xyloside xylosyltransferase 1): involved in, IBA; IEA

Genes annotated directly: involved in, IEA (11):
- GALNT1 (polypeptide N-acetylgalactosaminyltransferase 1)
- GALNT2 (polypeptide N-acetylgalactosaminyltransferase 2)
- GALNT3 (polypeptide N-acetylgalactosaminyltransferase 3)
- GCNT1 (glucosaminyl (N-acetyl) transferase 1)
- GALNT14 (polypeptide N-acetylgalactosaminyltransferase 14)
- GALNT10 (polypeptide N-acetylgalactosaminyltransferase 10)
- GALNT18 (polypeptide N-acetylgalactosaminyltransferase 18)
- GALNT6 (polypeptide N-acetylgalactosaminyltransferase 6)
- GALNT4 (polypeptide N-acetylgalactosaminyltransferase 4)
- GALNTL6 (polypeptide N-acetylgalactosaminyltransferase like 6)
- GALNT16 (polypeptide N-acetylgalactosaminyltransferase 16)
